nuclease activity
Xenopus tropicalis, Gene Ontology annotations

Catalysis of the cleavage of ester linkages within nucleic acids.

Identifier: GO:0004518
Parent terms: is a catalytic activity, acting on a nucleic acid
Child terms with annotated genes: endonuclease activity (134); exonuclease activity (60); DNA nuclease activity (58); RNA nuclease activity (119)
Aspect: molecular function
Evidence codes: IEA electronic annotation; ISS sequence or structural similarity

Genes annotated directly (1):
- ddx1 (DEAD/H-box helicase 1): enables, ISS

Genes annotated directly: enables, IEA (17):
ercc5 LOC116407079 fan1 LOC116411078 exo1 LOC100497175 apex2 dnase1l3 dnase1l1 dnase1l2 usb1 fen1 LOC101734301 apex1 gen1 dffb endov

Further genes annotated to more specific terms (170):
las1l, enpp1, LOC116410219, LOC108645679, LOC116406901, rad9b, LOC105947845, cnot8, LOC116407661, parn, LOC105947003, rpp38, cpsf3, neil3, cuta, aplf, n4bp2, mre11, LOC105947558, dnase2, dbr1, xrn1, LOC116411687, LOC105947537, ern2,
LOC116411722, helz2, LOC116407696, LOC116411644, rexo5, rnaseh1.2, ercc4, LOC101735039, proser1, mus81, dis3l2, LOC116412005, smg6, LOC105946367, LOC116410834, ankle1, eri2, rcl1, aen, LOC100494190, LOC116406519, rpp21, exd2, rnaset2, enpp3,
marf1, nthl1, bivm, dclre1c, wdr53, piwil3, LOC108647426, LOC101734517, prorp, rexo2, exd3, LOC108648175, polb, LOC100494601, LOC116411676, rexo1, pnpt1, tatdn1, XB5934250, mgme1, nob1, endog, rtl1, LOC108647431, trex2,
drosha, dis3l, rpp40, LOC105947938, zc3h12a, eri3, pld6, ago3, ago4, tsnax, noct, dicer1, LOC108645137, tsen34, exog, dclre1a, ints11, XB5765667, dclre1b, ogg1, rag1, eri1, rnaseh2a, LOC105948087, endoul2,
rnase4, dnase2b, piwil2, neil2, tsen2, ern1, LOC116412356, zc3h12c, n4bp1, LOC101731022, LOC108647387, mrpl44, LOC105946248, exosc10, dnase1, polg, ago2, isg20l2, LOC101733980, elac1, alkbh1, pole, piwil4, LOC108648300, trir,
peg10, LOC116408824, neil1, LOC116408039, pold1, LOC108644818, LOC100493932, rad51c, LOC116406574, slx1a, rad9a, meiob, nme7, LOC116407638, elac2, LOC116410983, rexo4, rps3, endoul, exd1, LOC116406653, pld3, lactb2, pan2, wrn,
khnyn, cnot6l, snd1, zc3h12b, cnot7, rnaseh1, enpp2, rnasek, LOC116411595, endou, toe1, dna2, nudt16, LOC101733107, LOC105945812, zranb3, dis3, rpp14, xrn2, dnase1l1.2
